Drugs and their targets in the Therapeutic Target Database (DSigDB)
Organism: Homo sapiens
Each line gives the genes, then the name.

inhibitor of DHODH -> Brequinar
inhibitor of DHODH; drug s of DHODH -> malononitrilamide-715
inhibitor of DHODH; drug s of DHODH -> SureCN4266
inhibitor of DHODH -> LY214352
inhibitor of DHODH; drug s of DHODH -> leflunomide
inhibitor of DHODH -> UNDECYLAMINE-N,N-DIMETHYL-N-OXIDE
inhibitor of DHODH -> AG-G-93379
inhibitor of DHODH -> Quinoline-4-carboxylic acid
inhibitor of DHODH -> biphenyl compound 14
inhibitor of DHODH -> Dichloroallyl lawsone
inhibitor of DHODH -> biphenyl compound 13
inhibitor of DHODH -> hydroorotic acid
inhibitor of DHODH -> Orotic acid
inhibitor of DHODH -> hexamethonium
inhibitor of DHODH, HMGCR; drug s of DHODH, HMGCR -> Teriflunomide
inhibitor of DHODH, IDO1 -> 1,4-NAPHTHOQUINONE
inhibitor of DHODH, TYMS -> 5-Fluoroorotic acid
inhibitor of DHPS -> N'-(7-aminoheptyl)methanetriamine
inhibitor of DHPS -> 2-(7-aminoheptyl)guanidine
inhibitor of DLG4 -> CHEMBL538410
inhibitor of DLG4 -> N-Phenylpropyl-ETAV
inhibitor of DLG4 -> N-Phenylethyl-ETAV
inhibitor of DLG4 -> CHEMBL502630
inhibitor of DLG4 -> CHEMBL445253
inhibitor of DLG4 -> N-Cyclohexylethyl-ETAV
inhibitor of DLG4 -> N-Benzyl-ETAV
inhibitor of DLG4 -> N-Methyl-ETAV
inhibitor of DLG4 -> FETAV
inhibitor of DLG4 -> N-Cyclohexylmethyl-ETAV
inhibitor of DLG4 -> CHEMBL505051
inhibitor of DLG4 -> N-Propyl-ETAV
inhibitor of DLG4 -> N-Butyl-ETAV
inhibitor of DLG4 -> N-Ethyl-ETAV
inhibitor of DLG4 -> CHEMBL495100
inhibitor of DLG4 -> CHEMBL493689
inhibitor of DLG4, PDE5A -> 5'-Guanylic acid
inhibitor of DNMT3B -> NSC 408488
inhibitor of DNMT3B -> NSC622444
inhibitor of DNMT3B -> NSC-348926
inhibitor of DNMT3B -> NSC-106084
